Organism: Homo sapiens
Source: Harmonizome dataset CCLE Cell Line Gene CNV Profiles
Set type: cell line
Association: gene-cell line associations by copy number variation of gene across cell lines
Measurement: copy number variation by microarray

High copy number (980):
NIPA2 OSBPL7 SP6 LOC642366 LRRC46 SCRN2 MRPL10 ARGFXP2 STK11 NDEL1 ACSM5 CBARP MIDN RHOT1 C17orf75 ISL1 ZNF207 ATP5F1D RHBDL3 MIR632 PRR15L PNPO MIR152 COPZ2 CDK5RAP3
SP2 PPP1R2 TMEM98 SPACA3 SNAI3 SNAI3-AS1 RNF166 MIR4722 CTU2 NFE2L1 CBX1 ATP5MJ MIR203A RD3L MIR203B KIF26A ASPG TDRD9 PPP1R13B-DT BEGAIN WDR25 SLC25A47 SLC25A29 WARS1 EVL
DEGS2 MIR345 YY1 HHIPL1 SETD3 CCDC85C CCNK SNORD11B SNORD70 SNORD11 NOP58 ZNF839 CYP46A1 LOC389906 PRKX ARSH LOC100287036 SPATA2L SPATA33 CHMP1A CDK10 SNORD68 SPG7 DPEP1 LOC400558
LINC00304 CPNE7 ACSF3 ZNF778 CDH15 SLC22A31 RPL13 TRMT61A CKB BAG5 ZFYVE21 LINC00605 AMN TNFAIP2 XRCC3 COA8 KLC1 EXOC3L4 SNORA28 EIF5 PPP1R13B EML1 ANKRD9 MIR4309 CINP
CDC42BPB TRAF3 TECPR2 RCOR1 FST CCDC77 MOK WDR20 LINC01550 PABPN1L TRAPPC2L CDT1 APRT GALNS PIEZO1 LINC00523 DLK1 MEG8 SNORD113-1 SNORD113-2 MIR376A2 SNORD114-18 MIR665 SNORD114-24 SNORD114-25
MIR376A1 SNORD114-27 MIR889 SNORD114-22 SNORD114-23 SNORD114-3 SNORD114-9 MIR127 SNORD114-21 SNORD114-26 MIR379 SNORD114-8 SNORD114-28 MIR431 MIR432 MIR433 MIR376B MIR376C SNORD113-4 SNORD113-9 SNORD113-5 SNORD113-7 RTL1 MIR329-2 MIR299
MIR329-1 SNORD114-29 MIR1185-2 MIR136 SNORD114-2 MIR381 SNORD114-11 SNORD114-1 SNORD114-6 MIR2392 SNORD114-4 SNORD113-6 MIR654 SNORD114-5 MIR300 SNORD114-10 MIR1193 MIR1197 MIR380 SNORD114-15 SNORD114-20 SNORD114-16 SNORD114-17 MIR323A SNORD114-12
MIR494 SNORD114-13 SNORD114-7 SNORD114-31 MIR411 SNORD114-30 SNORD114-19 SNORD114-14 MIR487B MIR1185-1 MIR337 MIR539 MIR758 MIR495 MIR493 MIR543 MEG3 MIR770 MIR134 MIR668 MIR409 MIR410 MIR412 MIR369 MIR656
MEG9 MIR496 MIR154 MIR323B MIR485 MIR487A MIR382 MIR655 MIR541 MIR377 LINC02914 CLBA1 CDCA4 NUDT14 PLD4 AHNAK2 SYNE3 SCARNA13 SNHG10 GLRX5 TCL1A TCL1B TCL6 TEDC1 CRIP1
CRIP2 GSKIP VRK1 PAPOLA ATG2B TUNAR AK7 C14orf132 BDKRB2 BDKRB1 MIR3173 DICER1 COX8C GSC DICER1-AS1 LYSET MOAP1 GON7 UBR7 BTBD7 CHGA GOLGA5 LGMN NDUFB1 ITPK1-AS1
CPSF2 ATXN3 ZNF654 C3orf38 MXRA5 LINC01546 ARSF SERPINA13P SERPINA3 SERPINA5 SERPINA4 PRIMA1 SERPINA11 SERPINA6 SERPINA1 SERPINA10 PPP4R4 IFI27L2 IFI27L1 IFI27 FAM181A CCDC197 FAM181A-AS1 OTUB2 DDX24
ASB2 SERPINA12 HSP90AA1 SERPINA9 MARK3 NDUFS4 MIR1247 DIO3OS DIO3 VPS9D1 VPS9D1-AS1 LINC00239 ANKRD11 BTBD6 TMEM121 PPP2R5C PACS2 MTA1 BRF1 CBFA2T3 PELO RIN3 MIR4710 INF2 VESTAR
CEP170B SIVA1 ADSS1 AKT1 ZBTB42 GPR132 JAG2 CLMN CGGBP1 HTR1F ITPK1 SLC24A4 TMEM179 C14orf180 ITGA1 CATSPERB TRIP11 SPIRE2 ZNF276 TC2N FBLN5 LOC257396 MOCS2 EFCAB11 TEX22
URAHP GAS8-AS1 PRDM7 DBNDD1 AFG3L1P SPATA31A6 TDP1 CADM2-AS2 ITGA2 PPP4R3A CENPBD1P FANCA ASIC2 GPR68 CCDC88C DYNC1H1 RPS6KA5 MYO1D SNORA11B DGLUCY SUZ12 UNC79 PSMC1 NRDE2 MIR5688
LOC100129345 LINC00642 MC1R TCF25 TUBB3 KCNK13 RABEPK MIR4795 PPP6C CHMP2B POU1F1 SCAI DEF8 FAM30A DRC4 MIR181B2 MIR181A2 MIR181A2HG PBX3 LMX1B SH3GL1P1 GOLGA1 OLFML2A VGLL3 LOC100129034
PSMB7 NR5A1 ADGRD2 NR6A1 MAPKAP1 NEK6 NRON MVB12B ZBTB34 ZBTB43 RPL35 ARPC5L WDR38 LRRC37B LHX2 NIPAL2 CALM1 ADAM6 HSPA5 TMEM201 NMNAT1 TTC7B ANGPTL2 MRPL45P2 GAPVD1
GOSR2 WNT9B WNT3 MIR5089 RPRML LZIC CTNNBIP1 ELK2AP LINC00226 HERC2P2 MYL4 PIK3CD-AS1 LRRN3 RALGPS1 PNPLA8 PDPR CLSTN1 TMEM168 ZNF277 EFCAB13 CNTNAP3B PIK3CD CDC27 LINC02903 THAP5
DNAJB9 H6PD EIF3IP1 GPR85 SMIM30 SAMTOR ITGB3 PCLO TBKBP1 TBX21 SEMA3E SEMA3A KPNB1 NPEPPS LSMEM1 IFRD1 SPSB1 LRRTM1 BRINP1 DOCK4 SEMA3D CACNA2D1 PSMD11 MIR4747 TGFBR1
SEC61B ALG2 EPHB1 COL15A1 TLR4 CLDN12 GRM3 ELAPOR2 GTPBP10 UHRF1 ANP32B BCL11B PPP3R2 RNF20 CADM2 TEX47 ASCC3 SNORA70C DLD C5 NUTM2G CDK5R1 RAB14 BMPR2 KDM4B
TMEM38B GALNT12 ZNF462 TDRD7 TMOD1 TRIM32 STEAP1 DPY19L2P4 LOC286359 TMEM243 MIR147A DMTF1 WHRN SYPL1 CDHR3 ATP6V1G1 MIR5692A1 TP53TG1 CFAP69 PGAP4 NAMPT TRMO HEMGN TRIM14 NANS
NCBP1 XPA FOXE1 SRI GRIN3A STEAP4 CROT SAMD9 ANKS6 TAC1 RUNDC3B MOGAT3 SLC26A3 CBLL1 LAMB1 CNTRL VGF SERPINE1 MIR4653 NAT16 AP1S1 LAMB4 SLC25A40 FBXW2 LOC100288842
PSMD5 TRIM56 CCDC71L CUTALP C9orf152 PHF19 STEAP2 STOM CAVIN4 TMEFF1 GSN PALM2AKAP2 ALDOB ZNF189 BAAT MRPL50 TAL2 FKTN CYP51A1 AKAP9 MTERF1 EFCAB10 SLC71A3P RINT1 SMC2
HBP1 ATXN7L1 ZNF510 TMEM268 RBM48 MGC16142 FSIP2 LRRD1 MSANTD3 GATAD1 ABCB4 ANKIB1 PEX1 KRIT1 AMBP KIF12 SLC31A2 CTSV FKBP15 GAS2L1P2 ZNF618 ARMC10 TSTD2 RPL19P12 NAPEPLD
FZD1 CCDC180 PMPCB TRAF1 AKNA CDK14 MUC12 MEGF9 CDK5RAP2 LOC441454 ZFP37 MIR455 RAD23B KLF4 PSMC2 SAMD9L DNAJC2 DLX5 DLX6-AS1 DLX6 OR1L4 OR1L3 OR1Q1 OR1B1 PTGS1
STX17 MRRF ERP44 TXNDC8 DBF4 ZNHIT1 CLDN15 FIS1 PLOD3 ASTN2-AS1 SLC26A4-AS1 DUS4L TNFSF8 MSANTD3-TMEFF1 GGTA1P SLC26A4 BCAP29 OR1L1 COG5 SDHAF3 SRPK2 LRRC17 ABITRAM MIR32 GPR22
EPHB4 SRRT SLC12A9 TRIP6 UFSP1 FBXL13 ACHE CTNNAL1 OR13C8 LINC00474 SLC26A5 ALAD POLE3 HDHD3 PIK3CG PRKAR2B TEX10 TBC1D2 BSPRY SEM1 HEPACAM2 RGS3 PLPPR1 C9orf43 OR13C4
RNF183 PRPF4 OR13C3 OR13F1 STX17-AS1 LHFPL3-AS1 KMT2E-AS1 CORO2A OR1J1 OR1J2 OR1N2 OR1L8 OR1J4 OR1N1 WDR31 LOC100505478 HABP4 ORM2 TNC TFPI2 PTPN3 GNGT1 MUC17 LOC100499484 SUGT1P4-STRA6LP-CCDC180
RELN CDC26 OR13D1 IFT22 SLC31A1 LOC286367 NIPSNAP3B NIPSNAP3A OR13C9 SLC25A33 GNG11 ZNF782 LOC100132781 ACTL7B ACTL7A ABCB1 ELP1 COL27A1 VPS50 TNFSF15 OR5C1 OR1K1 OR1L6 MIR601 CRB2
LHX6 RBM18 LOC441455 DAB2IP PRXL2C FSD1L FRRS1L TMEM245 SLC46A2 DELEC1 TXN CYLC2 CDC14B ZNF367 LINC01004 POP7 LOC100506136 EPB41L4B KMT2E FAM133B MIR4652 MIR653 MIR489 CALCR LHFPL3-AS2
LOC158434 COL1A2 DPY19L2P2 SLC35D2 BET1 HSD17B3 GNB2 GIGYF1 LPAR1 PILRB ACTL6B TFR2 MOSPD3 PCOLCE SAP25 FBXO24 PCOLCE-AS1 LRCH4 GABBR2 AGFG2 CTNNA2 MIR4478 SNORD90 PDCL RC3H2
MIR600HG MIR600 ZBTB6 ZBTB26 FAM117B STRBP GPR21 RABGAP1 ZNF804B MUSK TTLL11 PAPPA FAM225A FAM225B CDK6 ORC5 LINC00221 PMS2P1 SPDYE3 LINC00092 HSDL2 LOC158435 PILRA SPACDR ZCWPW1
MEPCE NYAP1 TSC22D4 PPP1R35 GPC2 PVRIG COPS6 GAL3ST4 CASTOR3P MBLAC1 LAMTOR4 TRAPPC14 CNPY4 MIR4658 STAG3 TAF6 AP4M1 INIP OR2K2 MIR25 MIR93 MIR106B MCM7 MIR591 MORN5
PTEN SVEP1 SNX30 INVS ZKSCAN1 ZSCAN21 ZNF3 EPO NR4A3 KIAA1958 CASD1 RMND5A RNF103-CHMP3 GNG10 ERCC6L2-AS1 DNAJC25-GNG10 DNAJC25 LRRC37A5P ABCA1 BANCR ZAN PDK4 PON1 PUS7 ZNF483
NDUFA8 ADAM22 FAM185A PON2 PON3 ASB4 MIR204 AZGP1P1 AZGP1 MGC72080 PEG10 SGCE CDKN1B ORAI2 IGFBPL1 ALDH1B1 MIR5090 ALKBH4 MIR4467 LRWD1 POLR2J ANKRD18A MAPK10 FAM201A ATP5MF
CPSF4 SUSD1 CFAP95-DT ASNS PTAR1 ERCC6L2 ICA1L CFAP95 MAMDC2-AS1 SMC5-DT ENTREP1 PTGR1 ATP5MF-PTCD1 MAMDC2 ECPAS BUD31 PTCD1 POLR2J3 ERBB2 MIR4668 LOC100289561 OR2AE1 GJC3 TRIM4 SPDYE6
PRKRIP1 DENND1A SLC25A13 MIR4285 MIR5692C2 CYP3A4 CYP3A43 MIR613 GPR19 FAM95C SHOC1 CNTNAP3 ZKSCAN5 ZNF394 ZNF789 CEMIP2 PRB3 UGCG NPTX2 BHLHA15 C9orf57 DYNC1I1 LMTK2 SMC5 PDAP1
KLF9 CYP3A7 ZSCAN25 TMEM225B CYP3A5 CYP3A7-CYP3A51P ZNF655 ZBED8L LOC100630923 GDA OR13C5 SH2B2 PPP1R9A PTBP3 DUSP16 LINC01252 SHB DCAF10 ARPC1A ARPC1B ABHD17B MIR3609 TMEM130 DDX12P BRI3
TECPR1 IER5L C9orf50 ASB6 NTMT1 SH3GLB2 C9orf85 CUX1 MIGA2 DOLPP1 CRAT PTPA ZNF883 MYL10 SLC25A51 RASA4 SPDYE2B SPDYE2 ZFAND5 DDX47 CREBL2 TRPM3 APOLD1 MIR614 GPRC5D
LOC100506314 SOX14 HTR7P1 CBY1 FAM227A MYH16 KPNA7 LINC00963 TOR1B TOR1A C9orf78 FNBP1 LRP6 DOLK A4GNT NUP188 LINC02913 FOXL2NB FOXL2 NME9 LOC642846 NCS1 PRR23B PRR23C PRR23A
LINC01559 LOC100272217 ASS1 ALDH1A1 RPL13AP20

Low copy number (284):
LRRC27, PKN1, SPACA5, MTMR9, SPACA5B, CCT6A3P, ZNF117, LOC100287704, ZNF733P, CCT6A2P, SNORA22, LOC493754, VKORC1L1, GUSB, ASL, RABGEF1, GTF2IRD1P1, TMEM248, SBDS, PMS2P4, STAG3L4, LINC00174, PRUNE1, ZNF273, FCGR3A,
CRB1, GABRR2, GRM7, STEAP3, ERV3-1, AP3M1, LIN54, DAOA-AS1, DAOA, ZPBP, MIR1276, KLHL25, KCTD7, CRCP, LOC439994, INTS4P2, TPST1, ZNF736, ZNF735, LINC01005, ZNF107, LOC641746, ZNF680, YWHAEP1, ZNF138,
DOP1B, VCL, ZNF92, LAMA3, FCGR2B, LOC441242, FCGR3B, FCGR2C, HSPA7, ZNF727, LOC728323, QKI, BAZ1A, GALNT11, ADAMTS14, MLF1, CTBP1, LXN, GFM1, GFM2, NSA2, MIR3156-3, GALNTL5, VAV3, NUTM2A-AS1,
GEN1, MSGN1, RAD51AP2, POTED, FAM169A, AKAP13, ADK, SMC6, RARRES1, FAM238C, APOD, ECSCR, VSNL1, THOC2, CYRIA, MAGI1, SLC23A1, PROB1, SPATA24, MZB1, STING1, WBP2NL, MYCNOS, MYCN, ADGRB3,
ZDHHC9, SMIM10L2B, ETDB, UTP14A, RAB33A, SH2D1A, DNAJC18, ANKRD20A11P, CXXC5, MKLN1, LINC00629, PLAC1, MIR450B, PHF6, MIR503HG, MIR542, MIR450A1, MIR424, HPRT1, MIR503, MIR450A2, RTL8A, RTL8B, SASH3, SMIM10,
RTL8C, CT55, XPNPEP2, SLC25A14, AIFM1, ENOX2, BCORL1, ZNF280C, GPR119, RBMX2, OR13H1, PRR32, LINC03147, C21orf91-OT1, BTG3, IL4R, HSPA13, PAIP2, NAGA, PHETA2, SMDT1, MIR125B2, MIR99A, MIRLET7C, MIR4316,
CYP2D7, CYP2D6, MRGPRX1, TMPRSS15, MPP7, XIAP, CDKN2A, MOSPD1, MIR20B, MIR19B2, MIR106A, PABIR2, MIR363, MIR92A2, PABIR3, MIR18B, CCDC160, APLN, ARHGAP36, IGSF1, ROBO2, DCAF12L1, LOC100129520, SMARCA1, C21orf91,
CXADR, SAMSN1-AS1, LOC388813, RBM11, NDUFA6, DDX1, STK26, RAP2C, ZNF679, TFDP3, USP26, GPC4, ELF4, MIR3125, LINC01549, SAMSN1, ABCC13, NDUFA6-DT, LOC100506274, UBE2D2, MBNL3, HS6ST2-AS1, DEFB125, LOC100506474, MIR4262,
NTSR2, NRIP1, CYS1, KLF11, RBFOX3, LIPI, LRATD1, DEFB126, TRIB2, GPC3, LINC00570, DCAF12L2, SNORA80B, ODC1, MIR4261, RRM2, GRHL1, KCNF1, PDIA6, RIMS1, CPSF3, IAH1, ITGB1BP1, LINC00487, GRASLND,
CHST11, SLC66A3, FRMD7, KIDINS220, ID2, E2F6, ATP6V1C2, MIR4429, LPIN1, ADAM17, GATB, CIMIP5, LOC645166, ACTRT1, RSAD2, CMPK2, FLJ33534, MBOAT2, FIRRE, GREB1, ROCK2, RNF144A, NRCAM, SLC15A5, HS6ST2,
YWHAQ, PDE4D, HPCAL1, COL26A1, STAG2, DEFB131A, ARHGAP6, MIR99AHG, SPATA32, MAP3K14-AS1, ARHGAP27, LINC00298, NOL10, SEPTIN9, MIR3654, MAP3K14, FMNL1, CHODL, NBAS, LINC02210, KANSL1-AS1, LOC644172, ARF2P, SDHAP2, HEXIM1,
HEXIM2, PLEKHM1, STH, LINC00299, DMBT1, OCRL, C1QL1, BAGE, ACBD4

Gene set: BICR16
cell line derived from upper_aerodigestive_tract (Cancer Cell Line Encyclopedia)
